Organism: Homo sapiens
Source: Gene Ontology annotations
Aspect: cellular component
Evidence codes: IDA direct assay

Genes annotated directly (1):
- UMOD (uromodulin): is active in, IDA PMID:20172860

GO term: mitotic spindle pole body
The microtubule organizing center that forms as part of the mitotic cell cycle; functionally homologous to the animal cell centrosome.
Identifier: GO:0044732
Parent terms: is a spindle pole body
